Organism: Homo sapiens
Source: Harmonizome dataset HMDB Metabolites of Enzymes
Set type: metabolite
Association: protein-metabolite associations by manual literature curation
Measurement: association by literature curation

Genes (77):
PITPNM3 MOGAT2 PLA2G4B PLA2G2A ARFGAP1 LPCAT2 CHKA SGMS1 PLA2G3 ATP9A ATP10A PLSCR5 LCAT PLD6 PLA2G4F PTDSS1 ATP8A2 PLA2G4A PLA2G4E PCYT1B LPCAT3 PEBP1 PLA2G2F PLA2G5 PNPLA6
PLD1 PLCD3 ATP11B PLA2G2C PLA2G10 CLC PLSCR2 PCYT1A ATP8B3 ATP8B4 PITPNM1 LYPLA1 PEMT CEPT1 PLA2G4D APOA5 PLA2G2E PLD3 PLSCR4 ATP8B1 ATP8A1 ATP10B PLTP ATP11C PLD4
LPCAT1 PLA2G6 LYPLA2 PLA2G1B PLSCR1 PLA2G4C PITPNB PITPNA CHPT1 PLA2G2D PITPNM2 PLSCR3 BDH1 PEBP4 ABCB4 PLA2G12A LRAT PLB1 PLD2 PLA2G12B ATP8B2 ATP10D PLA2G15 PCTP SGMS2
SCGB1A1 ATP11A

Set: PC(18:3(6Z,9Z,12Z)/20:3(8Z,11Z,14Z))
Link: http://www.hmdb.ca/metabolites/HMDB08179
